rhizomelic chondrodysplasia punctata type 5
Homo sapiens, GenCC gene-disease validity submissions

Identifier: MONDO:0014743

Genes (1):
- PEX5 (peroxisomal biogenesis factor 5): limited (autosomal recessive, Ambry Genetics); strong (autosomal recessive, Labcorp Genetics (formerly Invitae)) PMID:26220973; supportive (autosomal recessive, Orphanet) PMID:26220973
